Organism: Homo sapiens
Source: Harmonizome dataset HuGE Navigator Gene-Phenotype Associations
Set type: phenotype
Association: gene-phenotype associations by automated GWAS curation
Measurement: genetic association by text-mining

Genes (8):
APOE HTR1A IL1A IL1B IL1RN LPA SLC6A4 TGFB1

Gene set: Death
